# RNA-templated DNA biosynthetic process

Organism: Candidozyma auris
Source: Gene Ontology annotations
Aspect: biological process
Evidence codes: IEA electronic annotation

A DNA biosynthetic process that uses RNA as a template for RNA-dependent DNA polymerases (e.g. reverse transcriptase) that synthesize the new strand.

Genes annotated directly (2):
- CJI97_002136: acts upstream of or within, IEA
- CJI97_002753: acts upstream of or within, IEA

Further genes annotated to more specific terms (1):
CJI97_004015

Identifier: GO:0006278
Synonyms: RNA-dependent DNA biosynthetic process
Parent terms: is a DNA biosynthetic process
Child terms with annotated genes: telomere maintenance via telomerase (1)
